GO term: mitochondrial membrane fission
Species: Nakaseomyces glabratus CBS 138
Database: Gene Ontology annotations
Description: A process that is carried out at the cellular level which results in the separation of a single continuous mitochondrial membrane into two membranes and contributes to mitochondrial fission.
Identifier: GO:0090149
Synonyms: membrane fission involved in mitochondrial fission; mitochondrial membrane scission
Parent terms: is a membrane fission; part of mitochondrial fission
Aspect: biological process
Evidence codes: IEA electronic annotation

Genes annotated directly (1):
- CAGL0D05808g: acts upstream of or within, IEA
